Gene set: gametangium
Species: Homo sapiens
Database: Harmonizome dataset TISSUES Text-mining Tissue Protein Expression Evidence Scores
Description: A structure in which gametes are produced. (BRENDA Tissue and Enzyme Source Ontology, BTO_0003373)
Set type: tissue
Association: protein-tissue associations from automated text-mining of biomedical literature
Measurement: association by text-mining

Genes (70):
PDILT, CALR3, DPY30, SLC25A31, BDH2, SGSM3, CLGN, BASP1, NANOS3, DPP9, EEF1A1P6, NDUFAB1, BAIAP2, DPP8, EEF1A1, ENO3, HVCN1, FXYD5, SPAM1, MTBP, CLEC2A, BBOX1, TCN2, ASGR2, ASGR1,
ACP3, BCHE, AXIN2, SOCS2, HES5, CLEC3A, ZP3, CLEC2B, CLEC10A, PHB2, FOXL2, LAX1, NME1-NME2, MARCKS, PNLIP, SLC6A7, RNASEH2A, FGD1, MTR, NME2, HMGA2, ACE, CD63, MSH6, MMD,
CASR, CENPB, MDH2, MDH1, GSTA3, GSTA4, GSTA2, CBS, GSTA1, DNTT, EGFR, H2AX, CA2, MGAM, CALM3, CALM2, CALM1, GPX5, CSN1S1, GPX4
